CTCF_lung_mm9_1
Mus musculus (genes given as human orthologs), Harmonizome dataset ENCODE Transcription Factor Binding Site Profiles

Set type: transcription factor binding site profile
Association: gene-transcription factor binding site profile associations by binding of transcription factor near transcription start site of gene in cell line
Measurement: transcription factor DNA-binding by ChIP-seq

Genes (2876):
AADAT AAMDC AARS2 ABCA1 ABCA2 ABCA3 ABCA7 ABCB8 ABCC5 ABCC8 ABCD4 ABHD11 ABHD13 ABHD14A ABHD14B ABHD18 ABL1 ABLIM3 ABR ABRAXAS1 ABT1 ABTB2 ACAA2 ACCS ACCSL
ACE ACKR3 ACLY ACOT11 ACOT2 ACOT9 ACRBP ACSS2 ACTL10 ACTN1 ACTR1A ACTR1B ACVR2A ACYP2 ADAM12 ADAM17 ADAM32 ADAMTS1 ADAMTS15 ADAMTS2 ADAMTSL2 ADAMTSL5 ADAP1 ADAR ADCK5
ADCY4 ADCY5 ADGRB2 ADGRF3 ADH1A ADHFE1 ADK ADM ADNP ADORA2A ADPGK ADRA1A ADRA1B ADRA1D ADRA2A ADRA2B ADRM1 ADSS1 ADSS2 AFAP1L2 AFTPH AGFG1 AGO1 AGO2 AGPAT2
AHRR AIFM3 AIP AIPL1 AIRE AIRN AJAP1 AJM1 AJUBA AK3 AKAP14 AKR1B1 AKR1E2 AKR7A2 AKT1 ALCAM ALDH16A1 ALDH18A1 ALDH1A2 ALDH5A1 ALDH7A1 ALDH8A1 ALG10B ALKBH2 ALKBH4
ALKBH7 ALOX12 ALOX12P2 ALOXE3 ALPK1 ALPL ALS2 AMDHD1 AMFR AMH AMIGO3 AMMECR1L AMOTL2 AMZ2 ANGPT1 ANGPTL6 ANK2 ANK3 ANKH ANKRD11 ANKRD13B ANKRD13D ANKRD17 ANKRD37 ANKRD39
ANKRD40 ANKRD44 ANKRD46 ANKRD52 ANKRD6 ANKS1A ANP32B ANTXR1 AOX1 AP1AR AP1M1 AP1M2 AP3M1 AP4E1 AP4M1 AP5B1 AP5S1 APBA1 APBB2 APEH APEX2 APLF APMAP APOA1 APOBEC3B
APOE APOLD1 APP AQR ARF4 ARF5 ARF6 ARFGAP1 ARHGAP17 ARHGAP19 ARHGAP30 ARHGAP39 ARHGAP42 ARHGAP9 ARHGDIA ARHGEF12 ARHGEF17 ARHGEF28 ARHGEF39 ARHGEF5 ARID2 ARID3A ARK2N ARL4A ARL4C
ARL5B ARL5C ARL8B ARMC5 ARMC9 ARPC5 ARRB1 ARRB2 ARRDC3 ARSB ASAP2 ASB16 ASB4 ASB6 ASCL4 ASCL5 ASF1A ASF1B ASIC1 ASIC5 ASL ASPNAT ATAD1 ATAD2B ATCAY
ATF3 ATF7IP ATG16L1 ATG5 ATL1 ATMIN ATOH8 ATOSA ATOSB ATOX1 ATP11A ATP11C ATP1A1 ATP2A3 ATP2B1 ATP5F1C ATP5F1D ATP5ME ATP5MJ ATP6V0D1 ATP6V0E2 ATP6V1D ATP6V1G2 ATP8B1 ATP9A
ATPSCKMT ATRAID ATXN1 ATXN1L ATXN2L ATXN3 ATXN7L1 AURKAIP1 AVL9 AVPR1A B3GALT6 B3GLCT B3GNT3 B3GNT7 B3GNT8 B3GNT9 B4GALNT1 BACE1 BACE2 BAK1 BAMBI BARX2 BASP1 BATF BAZ1B
BAZ2A BBC3 BBS1 BBS10 BCAS2 BCL2 BCL2L11 BCL2L13 BCL7A BCL7C BCL9L BCLAF3 BDH2 BECN1 BEND3 BEST1 BEST2 BHLHE40 BICDL1 BICDL2 BID BLTP2 BLVRB BMP4 BMS1
BNIP2 BOD1L1 BOLA2 BOLA3 BOLL BORCS5 BPIFB1 BPTF BRD7 BRI3BP BRK1 BRPF3 BRWD3 BSCL2 BSG BSPRY BSX BTBD16 BTBD18 BTBD6 BTC BTF3 BTG1 BTG2 BTNL10P
BYSL C10orf90 C11orf52 C11orf58 C12orf56 C12orf57 C15orf40 C16orf46 C16orf90 C17orf78 C19orf12 C1GALT1 C1orf115 C1orf35 C1QBP C1QC C1QL4 C1QTNF9 C1R C1RL C1S C22orf23 C2CD4B C2orf42 C3orf80
C4orf36 C5orf15 C5orf63 C6orf118 C6orf89 C8orf34 C8orf82 C9orf152 C9orf40 CA13 CA14 CA2 CAB39 CABIN1 CABP1 CABP2 CACHD1 CACNA1S CACNB3 CACTIN CACYBP CADM1 CADPS2 CALCA CALHM5
CALR CAMK2G CAMKK2 CAND2 CAPN1 CAPN2 CAPN8 CARM1 CARMIL1 CARS2 CASKIN2 CATSPERZ CAV1 CAVIN2 CBFA2T3 CBLC CBR3 CBX2 CBY1 CCBE1 CCDC102A CCDC121 CCDC122 CCDC126 CCDC137
CCDC142 CCDC148 CCDC150 CCDC28A CCDC38 CCDC42 CCDC59 CCDC6 CCDC71L CCDC85A CCDC88B CCDC90B CCDC9B CCIN CCL1 CCN1 CCNA2 CCNB1 CCNC CCNG2 CCNL1 CCNT1 CCNY CCP110 CCR10
CCT5 CD151 CD164 CD200 CD276 CD2AP CD300LG CD55 CD6 CD9 CD96 CDC123 CDC14A CDC26 CDC34 CDC40 CDC42BPG CDC42EP2 CDC42EP4 CDC6 CDC73 CDH22 CDIP1 CDIPT CDK13
CDK17 CDK18 CDK20 CDK2AP1 CDK5R1 CDK5RAP1 CDK6 CDK9 CDKL4 CDKL5 CDKN2B CEACAM1 CEBPA CEBPB CEBPD CELF1 CELF5 CELSR1 CEMIP CEMIP2 CENATAC CENPB CENPS CEP162 CEP164
CEP55 CEP57 CEP70 CEP76 CEP85 CERK CFAP100 CFAP276 CFAP43 CFAP52 CFAP77 CFLAR CFTR CGNL1 CGREF1 CHAD CHADL CHD1L CHD9 CHEK2 CHMP1A CHMP7 CHRM1 CHRM5 CHRNA7
CHST15 CHST2 CHST7 CHSY1 CIAO3 CIART CIB2 CIDEB CIPC CITED2 CIZ1 CLASP2 CLCC1 CLCN2 CLCN3 CLCN4 CLDN1 CLDN20 CLEC18A CLEC2D CLIC5 CLN5 CLPB CLU CLYBL
CNEP1R1 CNFN CNIH1 CNKSR3 CNMD CNN2 CNN3 CNNM2 CNNM3 CNPPD1 CNTFR CNTNAP1 CNTNAP4 COA7 COASY COG1 COG2 COIL COL12A1 COL13A1 COL27A1 COL5A1 COL6A2 COL9A2 COLEC12
COMMD1 COMT COPG1 COPS5 COPS7A COQ2 CORO1C CORO2B COX11 COX14 COX15 COX17 CPE CPEB1 CPEB3 CPED1 CPLANE2 CPLX2 CPN1 CPNE4 CPNE8 CPOX CPSF1 CPSF7 CPT1A
CPZ CR1L CRACR2B CRB2 CRB3 CRBN CREB3L1 CREBL2 CRH CRIPTO CRISP2 CRK CROCC CRTAP CRY1 CRYBA2 CRYBB3 CSDC2 CSGALNACT1 CSMD3 CSPP1 CST6 CTBP1 CTBP2 CTC1
CTCF CTDSP1 CTNNA1 CTSA CTSC CTSH CTSO CTXN1 CUEDC1 CUL4A CUL5 CUTC CUX1 CWF19L2 CXCL1 CXCL2 CXCL3 CXCR1 CXCR4 CYB561 CYB561A3 CYB561D1 CYBA CYBRD1 CYP1A1
CYP1B1 CYP24A1 CYP46A1 CYREN CYTH4 DAAM1 DAGLA DALRD3 DAND5 DAPK1 DAPK2 DAZL DBNL DCBLD1 DCTD DCTN1 DCTPP1 DCXR DDAH2 DDB1 DDIAS DDIT4 DDO DDR1 DDT
DDX20 DDX23 DDX41 DDX46 DEAF1 DEF6 DENND10 DENND2B DENND4B DENR DEPP1 DEPTOR DERA DGCR6 DGKA DGKZ DHFR DHRS13 DHRS4 DHRS7B DHRS9 DHX16 DHX34 DHX57 DHX58
DHX9 DIP2A DIPK1A DIRAS2 DISP2 DISP3 DKK2 DKK4 DLG3 DLGAP4 DLK2 DLL3 DLL4 DNA2 DNAH1 DNAH2 DNAI1 DNAJB9 DNAJC12 DNASE1L2 DNASE1L3 DNER DNLZ DNM1 DNMBP
DNMT3A DNMT3L DNPEP DNTTIP2 DOCK8 DOK4 DOP1A DOP1B DPH3 DPH7 DPP8 DPP9 DPY19L1 DPY19L4 DPY30 DRC10 DRC12 DRC2 DRC4 DRC8 DSE DSEL DSTYK DTD1 DTNBP1
DTX3L DTYMK DUOXA1 DUS3L DUSP1 DUSP12 DUSP13B DUSP28 DUSP7 DUSP8 DUT DVL1 DVL2 DYNLL2 DYNLT5 DYRK3 E2F5 ECD ECT2L EDAR EDN1 EDRF1 EEF1AKMT2 EEF1E1 EEIG1
EEIG2 EFCAB6 EFNB1 EGLN3 EGR1 EGR3 EHBP1L1 EHD1 EHD2 EHD3 EIF2B5 EIF2S1 EIF2S3 EIF3F EIF5A ELAPOR1 ELF3 ELF4 ELFN1 ELMO1 ELOB ELOVL1 ELOVL2 ELOVL4 EMILIN2
EML2 EML4 EMP3 ENC1 ENDOV ENOPH1 ENTPD6 ENTPD7 EOGT EPB41L4B EPDR1 EPHA1 EPHA4 EPHB3 EPHB6 EPPIN EPS8 EPS8L2 ERAP1 ERBB3 ERC2 ERCC4 ERCC8 ERFE ERH
ERI1 ERICH2 ERICH6B ERLIN2 ERMAP ERMP1 ERP27 ERRFI1 ESAM ESCO1 ESS2 ETV2 EVA1A EVA1C EXO5 EXOC8 EXOG EXT2 EXTL3 EYA2 EZH1 F3 FAAP100 FABP12 FADD
FADS1 FADS2 FADS3 FAF2 FAIM FAM107A FAM120A FAM120AOS FAM131B FAM149B1 FAM151B FAM156A FAM161A FAM167B FAM171A1 FAM171A2 FAM174C FAM199X FAM20A FAM219A FAM220A FAM221A FAM222A FAM227A FAM228B
FAM234A FAM241B FAM3A FAM3C FAM43A FAM50B FAM76B FAM78B FAM89B FANCA FANCC FANCE FARP1 FASN FAT4 FBL FBXL18 FBXL22 FBXL6 FBXL9P FBXO11 FBXO32 FBXO33 FBXO34 FBXO42
FBXO43 FBXO47 FBXO6 FBXO7 FCHO2 FCHSD2 FEM1A FERMT3 FERRY3 FFAR1 FGD6 FGF13 FGF7 FGFBP3 FGFR2 FGFRL1 FHDC1 FHIP2A FHIP2B FHOD3 FIG4 FIGNL1 FJX1 FKBP10 FKBP2
FKBP7 FKTN FLACC1 FLII FLNB FLOT1 FLRT2 FLRT3 FMC1 FMNL3 FMO4 FMOD FNBP1 FNDC11 FNDC9 FNIP2 FNTA FNTB FOSB FOXA1 FOXA2 FOXD2 FOXJ1 FOXN2 FOXO6
FOXQ1 FOXRED2 FOXS1 FPGS FREM2 FRG1 FRK FRMD6 FRS3 FRY FSD1L FUT7 FUZ FXN FXR2 FXYD3 FYB2 FZD7 FZD8 G0S2 GAA GAB1 GABBR2 GABPB2 GAD1
GADD45A GADD45G GADD45GIP1 GALNT10 GALNT16 GALNT4 GALP GALT GAREM1 GAREM2 GAS2L1 GASK1B GATA3 GATA6 GATAD1 GATB GBE1 GBP2 GCC1 GCG GCLC GCLM GCSAM GDA GDF2
GDF5 GDI1 GDNF GDPD1 GDPD2 GET1 GFI1B GFM1 GGA1 GGT7 GIGYF1 GIMAP5 GIMAP8 GIPC3 GIT1 GJC2 GJD3 GLE1 GLI2 GLIPR1L1 GLIPR2 GLIS2 GLOD5 GLYCTK GLYR1
GMEB2 GNA14 GNAI3 GNAS GNAT1 GNG10 GNG2 GNG3 GNG8 GNL3L GNMT GNPTAB GOLGA2 GOLGB1 GOLT1A GON7 GOSR1 GOT1L1 GP9 GPAA1 GPCPD1 GPR108 GPR135 GPR157 GPR160
GPR39 GPSM2 GPX8 GRB14 GRHL1 GRHPR GRIFIN GRIK4 GRIN2A GRIN2C GRIN3A GRK2 GRK4 GRK5 GRN GRPR GSTM1 GSTM2 GSTO2 GSTP1 GTF2H2 GTF3C6 GTPBP4 GTSF1L GUCA1B
GUCY1A2 GULP1 GYPA GYS1 GZF1 H1-2 H1-6 H2AC11 H2AC13 H2AC15 H2AC20 H2AC21 H2AC25 H2AX H2BC11 H2BC13 H2BC15 H2BC21 H2BC26 H3-3A H3-3B H3C6 H4C11 H4C14 H4C3
H4C6 H6PD HAL HAPLN1 HAPLN3 HAPSTR1 HAS2 HASPIN HAUS4 HAUS7 HAUS8 HBEGF HBQ1 HCN3 HCRTR1 HDAC3 HDDC3 HDLBP HEBP2 HEPACAM HEPACAM2 HERC3 HERC4 HES1 HES2
HES5 HEXA HEXIM1 HGFAC HHIPL1 HIC1 HIF1AN HIF3A HIPK3 HJURP HK1 HLA-DOA HLA-DQA1 HLA-DQB1 HLA-E HM13 HMCN1 HMG20A HMGN5 HNRNPDL HNRNPH1 HNRNPH3 HNRNPUL1 HOMER3 HOXA10
HOXA3 HOXA5 HOXB7 HOXC10 HOXC5 HOXD12 HPDL HPN HPS1 HROB HS1BP3 HS3ST1 HS3ST2 HS3ST3B1 HSCB HSD17B6 HSD3B7 HSH2D HSPA8 HSPB9 HTR1A HTR1D HTR3B HTR6 HTRA3
HYCC1 HYOU1 IAH1 ICAM2 ICAM4 ICAM5 ICOSLG IDH1 IDH3G IDUA IFFO1 IFIH1 IFNB1 IFT122 IFT20 IFT38 IFT46 IGF1R IGFBP3 IGFBP7 IGSF9 IKBKG IL18R1 IL20RA IL27RA
IL36G IL3RA IL6 IL7 ILF2 ILF3 INAVA ING5 INHBB INO80D INPP1 INPP5E INSRR INSYN2B INTS10 INTS14 INTS15 IPO9 IQGAP2 IQUB IRAG1 IRAK1 IRF5 IRF7 IRF9
IRGQ IRS1 IRS2 IRX1 ISG20L2 ISOC2 IST1 ITGA10 ITGA2 ITGA3 ITGA4 ITGA8 ITGA9 ITGB1 ITGB6 ITIH1 ITM2C ITPK1 ITPKB ITPRIP JADE2 JAG2 JAGN1 JRK JUN
KATNBL1 KAZALD1 KCNB1 KCNG1 KCNG3 KCNH1 KCNIP1 KCNJ11 KCNJ2 KCNK4 KCNQ1 KCNQ3 KCTD11 KCTD12 KCTD18 KCTD19 KCTD6 KDM3A KDM7A KHK KIAA0040 KIAA1191 KIAA1549 KIDINS220 KIF13A
KIF1B KIF23 KIF26A KIF26B KIFAP3 KIFC1 KIN KIRREL1 KIT KLC2 KLF1 KLF6 KLHDC10 KLHDC3 KLHDC9 KLHL11 KLHL22 KLHL24 KLHL25 KLK10 KMT2B KMT2E KMT5A KMT5B KPNA6
KPTN KREMEN2 KRT19 KRT8 KRTAP10-7 KRTCAP2 KXD1 LACC1 LACTBL1 LAMA1 LAMA5 LAMC1 LAMC3 LAMTOR2 LAPTM4B LARGE1 LATS1 LBH LDAH LEPR LETM2 LETMD1 LGALS12 LGI1 LGR6
LHFPL6 LIAT1 LIG4 LIMD1 LIMD2 LIMK2 LIMS2 LIPG LIX1 LLGL1 LMBRD1 LMO1 LMOD3 LMTK2 LOC100505478 LOC100505767 LPAR3 LPCAT3 LPCAT4 LRATD1 LRCOL1 LRIG1 LRIG2 LRMDA LRP1
LRP10 LRP2BP LRP4 LRRC15 LRRC24 LRRC36 LRRC3C LRRC41 LRRC45 LRRC49 LRRC4C LRRC59 LRRC73 LRRC75A LRRC8C LRRN3 LRWD1 LSM2 LSM4 LSMEM1 LTB LTB4R LTB4R2 LTBP1 LTO1
LURAP1L LY6G5B LY6G6E LY6K LYL1 LYRM7 LYRM9 LYZL4 LZIC M1AP M6PR MACIR MACROD1 MACROH2A2 MAD1L1 MAD2L2 MAGEE1 MAGEL2 MAGIX MAGT1 MALAT1 MAMDC2 MAN2A1 MAN2A2 MAN2C1
MAP1LC3B MAP2K1 MAP2K7 MAP3K1 MAP3K15 MAP3K20 MAP3K5 MAP3K9 MAP4K2 MAP4K5 MAP7 MAPK14 MAPK1IP1L MAPK3 MAPK9 MAPKAPK3 MAPKAPK5 MAPKBP1 MAPT MARCHF5 MARCKS MARCKSL1 MARF1 MARS1 MARVELD3
MAST1 MAT2A MATCAP1 MATCAP2 MATN2 MATN4 MATR3 MAZ MB21D2 MBD1 MBD4 MBNL3 MC3R MCIDAS MCM3AP MCM7 MCPH1 MCTP1 MDM2 MDP1 MEA1 MEAF6 MEAK7 MECOM MED11
MED13 MED18 MED19 MED20 MEGF10 MEGF8 MELTF MEMO1 MEPCE MESP1 MET METTL13 METTL17 METTL21A METTL24 METTL25 METTL25B METTL27 METTL2A METTL5 MEX3B MFHAS1 MFSD6L MFSD8 MGAT4B
MGAT5B MGLL MGST3 MICAL3 MID1IP1 MIDN MIEF2 MIEN1 MIF4GD MINPP1 MIR103A1 MIR1199 MIR130A MIR141 MIR148B MIR17 MIR187 MIR18A MIR191 MIR19A MIR200C MIR20A MIR24-2 MIR27A MIR2861
MIR3065 MIR338 MIR3960 MIR425 MIR449A MIR449B MIR449C MIR484 MIR499A MIR5100 MIR615 MIR718 MIR759 MIR760 MIR762 MIS18BP1 MISO1 MLLT1 MLST8 MLXIPL MME MMGT1 MMP17 MND1 MOB3B
MORC1 MORC4 MORF4L1 MORF4L2 MORN2 MORN3 MPP2 MPPED2 MRAP MREG MRGBP MRGPRE MRGPRF MRM1 MRM2 MRPL17 MRPL20 MRPL23 MRPL33 MRPL38 MRPL39 MRPL4 MRPL53 MRPL9 MRPS12
MRPS14 MRPS16 MRPS18B MRPS2 MRPS23 MRPS26 MRPS33 MS4A10 MSH3 MSH4 MSL1 MSL3B MSRA MSRB2 MTCL1 MTCL2 MTDH MTF1 MTFMT MTFP1 MTHFD1L MTHFD2 MTHFD2L MTMR9 MTRF1L
MTTP MTUS2 MVD MXD1 MYC MYCL MYCN MYH11 MYH4 MYL6 MYLK4 MYNN MYO10 MYO19 MYO1B MYO1C MYO1H MYO3B MYO5B MYO9B MYOD1 MYOF MYOG MYOM3 MYOZ1
MYPOP MYRIP N4BP2 N4BP2L2 NAA20 NADK NAE1 NAGPA NAPRT NARF NAT8 NBN NCAM2 NCAPG NCBP3 NCF1 NCKIPSD NCOA1 NCOA3 NCOR2 NDOR1 NDUFA12 NDUFA13 NDUFA6 NDUFAB1
NDUFAF2 NDUFAF3 NDUFAF4 NDUFB7 NDUFS2 NDUFV1 NDUFV2 NECAB2 NECAP1 NECAP2 NECTIN1 NEK3 NEK5 NEK7 NEK9 NEMP2 NES NEU1 NEU3 NEURL1 NEURL2 NEUROG2 NFATC1 NFE2 NFIL3
NFKB2 NFKBIA NFKBIL1 NFX1 NGDN NGFR NHEJ1 NHERF4 NHS NIF3L1 NIFK NIPAL1 NIPAL3 NIPBL NIT2 NKD1 NKD2 NKIRAS2 NKPD1 NLE1 NLRX1 NME1 NME6 NME8 NMNAT1
NNMT NOB1 NOC3L NOD1 NOL7 NOL9 NOMO1 NONO NOP10 NOP14 NOP56 NOPCHAP1 NOTUM NPAS4 NPC1 NPDC1 NPHP3 NPL NPPC NPR1 NPR2 NPR3 NR1H3 NR1I2 NR2C1
NR2F2 NR6A1 NRARP NRG2 NRIP1 NRN1L NRP1 NRTN NRXN2 NSG2 NSMCE4A NSUN4 NSUN5 NSUN6 NT5C NT5C1A NT5M NTF3 NTNG1 NTRK1 NTRK2 NTS NUDT1 NUDT12 NUDT17
NUDT5 NUDT8 NUF2 NUP133 NUP210 NUP50 NUP88 NUPR1 NUS1 NWD1 NXN NXNL2 NXPE3 NXPE4 NXPH1 NXPH3 NYAP1 OAT OCEL1 OCM OCRL ODR4 OGFOD2 OLFML2A OMA1
OPN5 OR2C1 OR51M1 OR52N4 OR6S1 ORAI1 OSBPL3 OSBPL7 OTUD3 OVCA2 OXCT1 OXLD1 OXNAD1 P2RX5 P2RY13 P3H2 P3H3 P3H4 P4HA1 PABPC4 PACRG PAFAH1B1 PAFAH1B3 PAFAH2 PAGR1
PAIP2 PAK1IP1 PALM PAPSS2 PAQR8 PARD3 PARM1 PARP11 PARP3 PARP9 PATZ1 PAXBP1 PCBD2 PCDH8 PCDHAC1 PCDHB17P PCDHB3 PCDHB4 PCDHGA1 PCDHGA10 PCDHGA11 PCDHGA12 PCDHGA2 PCDHGA5 PCDHGA7
PCDHGA9 PCDHGB1 PCDHGB4 PCDHGB5 PCDHGB6 PCDHGB7 PCDHGC3 PCED1A PCGF1 PCID2 PCNT PCNX1 PCNX2 PCSK5 PCSK7 PCYOX1L PDCD2L PDE4A PDE5A PDE8B PDGFA PDGFD PDGFRA PDGFRL PDK2
PDLIM2 PDLIM3 PDLIM5 PDRG1 PDS5A PDS5B PDXDC1 PDXP PDZD7 PEAK1 PEAR1 PEG10 PER2 PER3 PEX1 PEX10 PEX26 PEX5 PFDN4 PFKFB1 PFKL PFN4 PGAM5 PGAP2 PGCKA1
PGM3 PHACTR3 PHETA1 PHF1 PHF11 PHKG1 PHLDB1 PHLDB2 PHLPP1 PHLPP2 PHRF1 PHYH PHYKPL PI4K2B PID1 PIERCE1 PIGC PIGP PIGQ PIGW PIGY PIGZ PIH1D1 PIK3AP1 PIK3C2B
PIK3R5 PIKFYVE PIM1 PIM2 PIMREG PINX1 PIP5K1B PIP5KL1 PIPOX PIR PITPNC1 PKDREJ PKM PKN3 PKNOX2 PKP4 PLCB1 PLCB3 PLCG1 PLCL1 PLCL2 PLD2 PLEC PLEKHA2 PLEKHA3
PLEKHG1 PLEKHG2 PLEKHG4 PLEKHO1 PLIN3 PLK2 PLK4 PLPP2 PLPP5 PLPP6 PLRG1 PLXDC1 PLXNA1 PLXNA2 PLXNA4 PLXNB2 PLXNC1 PLXND1 PM20D2 PMM1 PMPCB PNISR PNMA1 PNN PNP
POC1A POC1B POLD1 POLD2 POLE POLE2 POLM POLQ POLR1F POLR2F POLR2H POLR2I POLR3E POLRMT POM121 POMK POMT1 POP5 POP7 POU2AF3 POU2F1 POU2F2 PPA2 PPARG PPDPF
PPEF2 PPFIA4 PPFIBP2 PPIF PPM1D PPM1N PPOX PPP1CA PPP1CC PPP1R10 PPP1R13L PPP1R14A PPP1R14B PPP1R21 PPP1R3C PPP1R42 PPP1R9A PPP1R9B PPP2CB PPP2R2A PPP2R2D PPP3R1 PPP4R1 PPP4R3B PPP5C
PPP6R2 PPRC1 PPY PRAG1 PRCP PRDM1 PRDX1 PREP PRKAA1 PRKAB1 PRKAG2 PRKAG3 PRKCG PRKCH PRKN PRLHR PRMT2 PRMT2IP PRMT9 PRND PRP4K PRPF18 PRPF4 PRPH PRPSAP1
PRPSAP2 PRR13 PRR23A PRR5 PRRC2A PRRC2C PRSS27 PRSS41 PRSS48 PRSS50 PRSS57 PSIP1 PSMC4 PSMD1 PSMD11 PSMD8 PSMG2 PSORS1C2 PSTK PTEN PTGER4 PTGFR PTGR1 PTH2R PTMA
PTMS PTP4A1 PTP4A2 PTPN12 PTPN2 PTPN3 PTPN6 PTPN7 PTPN9 PTPRM PTPRR PTPRT PTPRU PTPRVP PTTG1 PUF60 PVALB PXDC1 PXMP2 PXN PXYLP1 PYCARD PYCR3 PYROXD1 QKI
QSER1 R3HCC1L RAB11A RAB11FIP4 RAB13 RAB1A RAB1B RAB29 RAB31 RAB32 RAB37 RAB3IP RAB4B RABAC1 RABGGTA RABIF RAD51AP1 RAD54L RADIL RAE1 RAI1 RAI14 RALGAPA1 RALGAPB RAMAC
RAPGEF3 RAPH1 RARS1 RASAL1 RASD1 RASGEF1A RASGEF1C RASGRP1 RASGRP2 RASIP1 RASL10A RASL11A RASSF3 RAVER2 RBAK RBIS RBL1 RBM12B RBM14 RBM15B RBM28 RBM39 RBM45 RBM46 RBM48
RBP7 RBPJL RBPMS RCAN2 RCC1 RCOR1 RCOR2 RDH11 RDH13 RDH14 RELL2 RELT RENBP REPIN1 REPS1 RERG RETREG2 REV1 REV3L REX1BD REXO1 RFC2 RFC3 RFC4 RFFL
RFLNB RFTN1 RFWD3 RGCC RGMA RGS20 RGS3 RGS6 RGS9 RHBDD2 RHBDF2 RHOC RHOG RHOQ RHOT1 RILP RIN1 RIN2 RINT1 RIPK1 RIPOR1 RIPOR3 RMC1 RMND5B RNASEL
RND2 RND3 RNF139 RNF14 RNF141 RNF144B RNF169 RNF181 RNF185 RNF207 RNF214 RNF215 RNF43 RNF8 RNPEPL1 RNPS1 RO60 ROBO3 ROR1 RP2 RPAIN RPGR RPL10A RPL13A RPL14
RPL24 RPL27 RPL32 RPL36A RPL37 RPL38 RPL7L1 RPP14 RPP21 RPP25L RPP30 RPRM RPS15 RPS17 RPS19 RPS20 RPS26 RPS29 RPS3A RPS4X RPS5 RPS6KA1 RPS6KA3 RRAGA RRAS2
RRBP1 RRH RRM2 RRP9 RSF1 RSPH6A RTBDN RTL9 RTN2 RTN4 RTN4RL2 RUBCNL RUFY2 RUFY4 RUSC2 RUVBL2 RWDD2A RWDD3 RXFP3 RYR2 S100A1 S100A13 S100A14 S100A16 SAA3P
SAAL1 SACK1D SACK1E SACK1H SAMD1 SAMD4A SAMD9L SAP25 SARS2 SAT1 SBDS SBF1 SBK2 SCAF11 SCAF8 SCARB2 SCARNA17 SCN2A SCN3A SCN8A SCO2 SCPEP1 SCRN2 SCT SDAD1
SDC1 SDF2L1 SDF4 SDHAF2 SDHAF3 SDK1 SEC14L1 SEC14L5 SEC24B SEC24C SEC63 SECISBP2 SELENOI SELL SEMA3C SEMA3D SEMA3F SEMA3G SEMA4C SEMA4G SEMA5A SEMA5B SEMA6A SEMA6D SEPTIN2
SEPTIN7 SERINC3 SERPINB1 SERPINB6 SERPINB9 SERTAD1 SERTAD3 SESN3 SETBP1 SETD2 SETD5 SETD7 SETMAR SF3B2 SFN SFRP2 SFT2D2 SFXN3 SGCE SGCZ SGPL1 SGSM1 SGSM2 SH2D4A SH3GL2
SH3GLB2 SH3KBP1 SH3PXD2A SH3TC1 SHANK1 SHCBP1 SHISA2 SHISA6 SHROOM1 SIAH3 SIK1 SIK2 SIK3 SIPA1L1 SIRT7 SIX5 SLC10A4 SLC12A3 SLC12A9 SLC13A5 SLC16A11 SLC16A14 SLC16A9 SLC17A7 SLC1A4
SLC22A23 SLC22A4 SLC22A7 SLC25A1 SLC25A10 SLC25A22 SLC25A23 SLC25A28 SLC25A33 SLC25A34 SLC25A37 SLC25A38 SLC25A45 SLC25A5 SLC26A2 SLC26A6 SLC27A4 SLC2A12 SLC2A13 SLC2A5 SLC30A1 SLC30A5 SLC34A2 SLC35B1 SLC35B2
SLC35D1 SLC35D2 SLC35E4 SLC35F1 SLC35G2 SLC35G3 SLC37A1 SLC37A2 SLC38A2 SLC39A13 SLC39A8 SLC39A9 SLC44A4 SLC46A3 SLC47A2 SLC48A1 SLC4A8 SLC4A9 SLC52A2 SLC5A5 SLC5A6 SLC61A1 SLC66A1 SLC6A4 SLC6A6
SLC6A8 SLC7A10 SLC7A7 SLC9A4 SLCO5A1 SLFN12 SLITRK5 SLX1B SMAGP SMAP1 SMAP2 SMARCC2 SMCO1 SMG6 SMIM1 SMIM12 SMIM20 SMIM5 SMIM8 SMPD4 SMPDL3A SMPDL3B SMTNL2 SMYD3 SNAI1
SNAI3 SNAPC5 SNCG SNED1 SNHG11 SNHG12 SNHG7 SNHG8 SNORA16A SNORA17A SNORA17B SNORA24 SNORA44 SNORA61 SNORA7A SNORD110 SNORD32A SNORD52 SNORD93 SNORD99 SNPH SNX11 SNX15 SNX16 SNX18
SNX22 SNX33 SOCS1 SOCS3 SORCS2 SORCS3 SORL1 SORT1 SOX11 SOX15 SOX4 SOX6 SP3 SP5 SPAG1 SPAG6 SPAG7 SPART SPATA33 SPATS2L SPG7 SPICE1 SPIN1 SPMAP1 SPMIP4
SPNS2 SPOCK1 SPP1 SPPL3 SPR SPRED1 SPRTN SPRY1 SPRYD4 SPSB2 SPTY2D1 SQOR SRD5A3 SRGAP1 SRR SRRM4 SSH2 SSR4 ST6GAL1 ST6GALNAC3 ST6GALNAC6 ST8SIA1 STAG1 STAG2 STARD5
STAT6 STEAP1 STIM1 STK11 STK32B STK4 STK40 STOML1 STPG1 STRA13 STUM STX16 STXBP3 STXBP4 SUDS3 SUFU SULF2 SUMO3 SUOX SUPT16H SUPT5H SVIL SWAP70 SWI5 SWSAP1
SYBU SYCP2 SYN3 SYNE2 SYNGR1 SYNGR2 SYNJ2 SYNM SYNPO2 SYPL1 SYS1 SYT12 SYT7 SYT8 TAAR9 TAB1 TACO1 TAF11 TAF15 TAF1C TAF6L TAFA2 TAFA3 TAGLN TAGLN2
TAL2 TAMM41 TANGO6 TANK TAP2 TARBP1 TAS1R1 TBC1D10B TBC1D10C TBC1D14 TBC1D21 TBC1D25 TBC1D4 TBC1D7 TBCB TBX2 TBX3 TCEA2 TCERG1 TCERG1L TCF25 TCHP TCIM TCP11 TCTN1
TCTN3 TECR TEDC1 TEKT4 TEKT5 TELO2 TENT5A TENT5B TERT TESK2 TESMIN TET1 TEX22 TFAP2A TFAP2C TFAP4 TFDP2 TFEB TGFA TGFB1 TGFB1I1 TGFBR1 TGM2 THAP11 THAP2
THAP7 THBD THBS1 THCYTX THEM6 THNSL2 THRA THRAP3 THRB THUMPD1 TIGD2 TIMELESS TIMM21 TIMM22 TIMP2 TINF2 TIPARP TIRAP TJP2 TKFC TLCD2 TLE3 TLK1 TLL1 TLR1
TLR2 TLR3 TM4SF5 TM7SF2 TMBIM4 TMCC2 TMCC3 TMED2 TMED4 TMEFF2 TMEM102 TMEM106C TMEM11 TMEM121 TMEM126A TMEM134 TMEM138 TMEM141 TMEM14A TMEM150A TMEM158 TMEM163 TMEM167B TMEM176A TMEM176B
TMEM191C TMEM200A TMEM201 TMEM203 TMEM208 TMEM220 TMEM242 TMEM247 TMEM250 TMEM260 TMEM278 TMEM38B TMEM44 TMEM50A TMEM51 TMEM62 TMEM65 TMEM67 TMEM82 TMEM87B TMEM92 TMEM94 TMOD1 TMOD4 TMPRSS9
TMTC2 TMX2 TNFAIP1 TNFAIP3 TNFRSF11A TNFRSF11B TNFRSF21 TNNI2 TNNI3 TNNT3 TNS1 TNS2 TOGARAM2 TOMM22 TOMM40L TOMM5 TONSL TOP3B TOR1AIP1 TOR1AIP2 TOX TP53I11 TP53INP2 TP53RK TPBGL
TPCN2 TPD52L1 TPD52L2 TPGS1 TPH2 TPPP3 TPR TPRKB TPT1 TRAF3 TRAF5 TRAF6 TRAM1 TRAPPC3 TRAPPC3L TRAPPC5 TRAPPC6B TREX1 TRIB1 TRIB2 TRIM14 TRIM2 TRIM31 TRIM46 TRIM65
TRIO TRIP10 TRIP6 TRMO TRMT10A TRMU TRPC3 TRPV2 TRRAP TSC1 TSC22D2 TSC22D3 TSEN2 TSEN54 TSHR TSLIG3A TSPAN1 TSPAN12 TSPAN13 TSPAN18 TSPAN6 TSPOAP1 TSPYL1 TSR1 TSSK6
TSTD3P TTC12 TTC19 TTC21B TTC3 TTC32 TTC34 TTC39C TTC9B TTLL1 TTLL13 TTLL4 TTLL6 TTPAL TTYH1 TUBA1A TUBA4A TUBB TWSG1 TXNRD2 TYRO3 U2AF2 UACA UBA2 UBE2D2
UBE2E3 UBE2F UBE2I UBE2QL1 UBE3D UBE4A UBL4A UBN1 UBQLN4 UBR3 UBR7 UCHL5 UCK1 UCKL1 UGGT2 UIMC1 ULK2 UNC13D UNC5B UNC5CL UPF3A UPK1A UPK2 UQCC2 UQCC5
UQCRH USB1 USF1 USF2 USF3 USH1G USP2 USP22 USP27X USP42 USP43 USP47 USP50 USP51 USP9X UTP3 UTP6 VAMP5 VARS2 VAT1 VEGFA VEZT VGLL4 VILL VIM
VIPR1 VKORC1 VMO1 VPREB1 VPS16 VPS26A VPS35L VPS37D VPS4A VPS50 VSIR VSNL1 VSTM2L VWA8 VWCE WASF1 WBP2 WDFY2 WDR25 WDR5 WDR70 WDR81 WFDC12 WFDC2 WFDC9
WFIKKN1 WIPF2 WNK1 WNT1 WNT11 WNT9A WSB2 WSCD1 WWOX WWTR1 XBP1 XKR6 XRCC5 XTBD1 YBEY YDJC YIF1A YIPF1 YIPF6 YJU2 YKT6 YLPM1 YPEL3 YPEL5 YTHDC2
YTHDF2 YWHAG ZAR1L ZBED3 ZBP1 ZBTB10 ZBTB16 ZBTB33 ZBTB34 ZBTB39 ZBTB41 ZC2HC1A ZC2HC1C ZC3H10 ZC3H12B ZC3H12C ZC3H15 ZC3H3 ZC3H7A ZCCHC4 ZCCHC9 ZCWPW1 ZDHHC1 ZDHHC18 ZEB2
ZFC3H1 ZFP2 ZFP41 ZFP64 ZFP90 ZFP91 ZFR2 ZFTA ZFX ZHX2 ZMYM3 ZMYM5 ZMYND10 ZNF12 ZNF202 ZNF208 ZNF212 ZNF219 ZNF250 ZNF251 ZNF253 ZNF280B ZNF282 ZNF319 ZNF32
ZNF335 ZNF341 ZNF366 ZNF398 ZNF423 ZNF444 ZNF560 ZNF592 ZNF593 ZNF595 ZNF638 ZNF639 ZNF688 ZNF703 ZNF704 ZNF710 ZNF746 ZNF764 ZNF777 ZNF786 ZNRF1 ZNRF2 ZPBP ZSWIM7 ZYX
ZZZ3
